photoreceptor cell morphogenesis
Rattus norvegicus, Gene Ontology annotations

The process in which the structures of a photoreceptor cell are generated and organized. This process occurs while the initially relatively unspecialized cell is acquiring the specialized features of a photoreceptor cell, a sensory cell that reacts to the presence of light. An example of this is found in Drosophila melanogaster.

Identifier: GO:0008594
Parent terms: is a cell morphogenesis involved in neuron differentiation; part of photoreceptor cell development
Aspect: biological process
Evidence codes: IBA biological aspect of ancestor; IEA electronic annotation; ISO sequence orthology; ISS sequence or structural similarity

Genes annotated directly (4):
- Cfap418 (cilia and flagella associated protein 418): involved in, ISS; IBA; ISO
- Rabl2 (RAB, member of RAS oncogene family like 2): involved in, IEA; ISO
- Cdhr1 (cadherin-related family member 1): involved in, ISO
- Tmem216 (transmembrane protein 216): involved in, ISS

Genes annotated directly: acts upstream of or within, ISO (4):
Mfsd2a, Grk1, Cabp4, Bbs1
